Bacillus cereus E33L: curated Gene Ontology annotations
Source: UniProt-GOA
Evidence codes: ISS sequence or structural similarity

L-tryptophan catabolic process (biological process, GO:0006569)
- kynA (Tryptophan 2,3-dioxygenase): involved in, ISS
- kynB (Kynurenine formamidase): involved in, ISS

cell redox homeostasis (biological process, GO:0045454)
- BCE33L1972 (Bacilliredoxin BCE33L1972): involved in, ISS
- BCE33L3907 (Bacilliredoxin BCE33L3907): involved in, ISS

glycerol metabolic process (biological process, GO:0006071)
- glpK (Glycerol kinase): involved in, ISS

ATP binding (molecular function, GO:0005524)
- cshA (DEAD-box ATP-dependent RNA helicase CshA): enables, ISS

L-tryptophan 2,3-dioxygenase activity (molecular function, GO:0004833)
- kynA: enables, ISS

RNA binding (molecular function, GO:0003723)
- cshA: enables, ISS

RNA helicase activity (molecular function, GO:0003724)
- cshA: enables, ISS

arylformamidase activity (molecular function, GO:0004061)
- kynB: enables, ISS

glycerol kinase activity (molecular function, GO:0004370)
- glpK: enables, ISS

glycine-tRNA ligase activity (molecular function, GO:0004820)
- glyQS (Glycine--tRNA ligase): enables, ISS

heme binding (molecular function, GO:0020037)
- kynA: enables, ISS

protein dimerization activity (molecular function, GO:0046983)
- glyQS: enables, ISS

bacterial nucleoid (cellular component, GO:0043590)
- cshA: located in, ISS
